2-iminoacetate synthase activity
Escherichia coli K-12, Gene Ontology annotations

Catalysis of the reaction: L-tyrosine + S-adenosyl-L-methionine + reduced acceptor = 2-iminoacetate + 4-methylphenol + 5'-deoxyadenosine + L-methionine + acceptor + 2 H+.

Identifier: GO:0036355
Parent terms: is a carbon-carbon lyase activity
Aspect: molecular function
Evidence codes: IBA biological aspect of ancestor; IDA direct assay; IEA electronic annotation

Genes annotated directly (1):
- thiH (2-iminoacetate synthase): enables, IDA PMID:19923213; IEA; IBA

Complexes and other annotated entities (1):
- thiG-thiH thiazole phosphate synthase complex: enables, IDA PMID:12650933
